# GF109203X

Organism: Homo sapiens
Source: DGIdb

Targets (8):
- TLK2 (tousled like kinase 2): CIViC
- USP1 (ubiquitin specific peptidase 1): DTC
- CYP3A4 (cytochrome P450 family 3 subfamily A member 4): DTC
- MAPT (microtubule associated protein tau): DTC
- MAPK1 (mitogen-activated protein kinase 1): DTC
- EHMT2 (euchromatic histone lysine methyltransferase 2): DTC
- RECQL (RecQ like helicase): DTC
- CYP1A2 (cytochrome P450 family 1 subfamily A member 2): DTC
